Organism: Homo sapiens
Source: DisGeNET, all sources (part 2 of 3)
Class: Neoplastic Process

Score below 0.1, mostly text-mined, continued:
GAD1, GCHFR, GDF10, GFRA1, GPLD1, CXCL3, HAS2, HDC, HINT1, HLA-DMA, HMBS, HNRNPU, HOXA@, HOXA1, HOXA7, HOXA11, HOXA13, IL2RG, IL11RA, IL15RA, IRF7, ITGA4, ITGB6, IVL, KCNJ3,
KLK2, LAIR1, VWA5A, LTB, CYP4F3, LYN, MAF, MAGEA4, MAS1, MBP, MGP, MAP3K11, MMP15, MMP17, MT1F, MT3, MT-ATP6, GADD45B, NAGLU, NEDD8, NEFL, NOVA1, NPAS2, NTHL1, OLR1,
OPRM1, PCSK6, PAX1, SLC26A4, PI3, SEPTIN4, PPBP, PPP3CA, PPT1, MAPK9, PSMD2, PTH1R, PTMA, PTPN14, PTPRG, PTPRK, PTPRZ1, RAD51B, REV3L, RHD, ABCE1, SNORD15A, SAFB, SCN7A, SCTR,
XCL1, SRSF5, SHMT1, SLC19A1, SNRPN, SPINT1, STAT4, SUV39H1, TAP2, ELOB, PPP1R11, CRIPTO, TEAD4, THBS4, THM, TIE1, TKT, SEC62, TRPM2, TSPY1, TTN, SUMO1, UGT1A, UMPS, UPP1,
VASP, VRK1, WNT10B, CNBP, MZF1, ZNF148, BRAP, SRPX, SNHG3, CUL1, GPR65, RGS5, IKBKG, API5, URI1, HRK, CD164, FADD, AKAP4, WASF1, USP13, MYOM2, PLAA, ROCK2, LITAF,
MACROH2A1, KIF20B, CARTPT, EIF4A3, ARNT2, CCS, KIF20A, BCAP31, RNF41, GDF11, UBE4B, SIGMAR1, TUBA1B, TUBB4B, WFDC2, IFITM3, VAV3, SPAG5, TRIM16, IGF2BP2, CAMKK2, CELF1, USP39, OGA, PTGES3,
SIX2, ALDH1L1, NMU, UTS2, PRDX3, ERP29, KAT7, RASSF8, RNF139, FILIP1L, KLF12, ITGA11, MAPRE1, TRIM32, KDM2A, NCOA6, KDM4C, ARHGAP26, CDK19, KCNH4, ICMT, HEY2, PLA2G15, SAMM50, LDLRAP1,
ATP2C1, ANKRD1, TOX3, IGHV3-52, TBK1, MYLIP, CTNNA3, PRSS50, IL21R, BHD, SH3GLB1, BPIFA1, NCKIPSD, NBAS, PTRH2, MAP3K20, WNT4, ANLN, ROBO4, PPP1R12C, TRIT1, AHI1, NCAPG2, MKS1, CYP2W1,
SLC52A1, IL17RB, NSUN5, TENM3, CACNA2D3, ADCY10, BDP1, KDM3A, BEX1, RNF20, RPRM, AKIP1, SLC2A4RG, GATAD2B, USP28, WFDC1, NTN4, MIIP, TP53AIP1, ERVK-6, TNMD, PDLIM2, RHBDF1, HHIP, TRG-CCC2-2,
PINK1, AHNAK, HMGN5, ZNF750, EHMT1, PEAK1, NAA25, PREX2, CRISPLD2, EVA1A, PROK1, SNORD35B, ZNF382, AJUBA, MIR22HG, SNORD14B, SNORD14C, SNORD14D, SNORD14E, SLC25A21, CREB3L1, FOXP2, SLC46A1, LRRC3B, ANTXR2,
TIPE1, KLF17, NMS, A2ML1, KCTD11, DNAJB7, BTLA, KLB, CLEC14A, CRTC2, CT83, LTO1, CADM2, EBF3, BCL6B, IFNL1, SBF2-AS1, ADGRE4P, TAS2R64P, HCAR2, ZC3H12D, MIR181C, MIR339, MIR376C, MIR374A,
MIR181D, MIR502, MIR509-1, MIR551B, MIR564, MIR598, MIR652, MIR655, MIR660, SNORD118, NBAT1, MIR758, MIR301B, MIR1275, MIR466, LINC00958, HOTAIRM1, MICOS10-NBL1, LSINCT5, IRAIN, UPK3B, H3P13, ACP5, ADH1A, GRK2,
AP2B1, ALDH2, APBA2, APEH, APOB, ATIC, ATP1A1, BCL9, BID, BNC1, BMP3, BTF3, C5, CAPN2, CBFA2T3, CCNA2, CD79B, CDH4, CES1, CETN1, CHD1, CHD4, CIRBP, CMD1B, CRX,
CSNK1D, CSNK2A2, CTSE, CYP2A6, CYP2C19, CYP2J2, CYP4B1, CYP11B1, DFFA, DFFB, DLX5, DMRT1, SLC26A3, DSC2, TSC22D3, DUSP3, DUSP5, ECE1, EIF5A, EMD, EPHX1, ERCC4, ESD, EXTL3, EYA1,
F11, BPTF, FCER2, FCGR2B, FOXG1, FLG, FOSL2, FPR1, FXN, FRK, FTH1, FUT8, GAB1, LRRC32, GBP1, GLDC, UTS2R, GRK5, GPX4, GRB7, ARHGAP35, GRM3, GSTZ1, GTF2H4, GUCA2A,
GZMM, HABP2, UBE2K, HMGN2, HPD, HSD17B2, HTN3, IBSP, IFIT2, IFIT3, IL13RA1, FOXK2, ILF3, EIF6, ITK, JAG2, JARID2, KCNMA1, KRT10, LAMA4, LGALS8, LIMK2, LPP, LRPAP1, LTA,
LTBR, BCAM, LYZ, MAGEA2, MAT1A, MAZ, MIA2, MMP19, MNT, CITED1, MT1B, MT1H, MT1L, MT1X, MT-CYB, MTHFD1, TRIM37, MYH11, SEPTIN2, NHS, NTF3, NUCB2, OAZ1, OCA2, OPRD1,
OXTR, P2RY1, PC, PCDH7, PCM1, PDE4A, PDK4, ENPP2, PFKFB4, PHF2, PIGR, PKNOX1, PLCD1, PLCL1, PLD1, PLEC, PNN, POU2F2, PPA1, PPM1A, PPP2R2A, PRG2, PRKACA, MAP2K2, PRODH,
PRPS1, PRSS3, RELN, KLK7, PTAFR, PTPN9, PYCR1, RAC3, RAN, RAP2B, RASA2, KDM5A, RBBP7, RBM4, RECQL, RPN2, RRBP1, CLIP1, SALL2, CCL8, SFPQ, SHOX2, SIPA1, SKI, SKP1,
SLC4A1, SLC5A1, SLC18A2, SLC22A2, SPI1, SRD5A2, STX1A, SYCP1, TGFB1I1, TGM3, TIMP4, TSPAN7, CLDN5, TOP2B, TRAF1, TRPC1, U2AF1, UCP1, UGT2B7, USP1, WIPF1, WNT3, ZNF35, ZNF143, ZNF154,
ZYX, ST8SIA4, ST7, SLC25A16, PDHX, PTP4A2, SMC1A, NAA10, MAD1L1, PLA2G6, CAVIN2, FOXN1, KLF11, OGT, SEMA7A, LMO4, CASK, UNC5C, VAMP8, RAB11A, FGF18, ALKBH1, RNF8, USP10, ATG12,
SLC6A5, EXO1, SLC33A1, MAGI1, CACNA2D2, HAND2, IL27RA, SPAG6, RIN1, NCOR2, ESPL1, CEP57, HERPUD1, SEMA3E, TOX, PIEZO1, DLGAP5, LRIG2, DMTF1, PDCD6, BCL2L10, ARL4C, MPHOSPH6, EIF1, TRIB1,
RAMP3, AKR1A1, PIAS3, CFDP1, PRDX4, ARL6IP5, SIVA1, SLCO1B1, SCGB1D2, GNA13, GJB6, MAGED2, EHMT2, FASTK, TMED10, KIF2C, LILRB4, NUDT21, SOX30, CD160, PDCD10, ECD, OIP5, PUF60, MLXIP,
MPRIP, LPIN1, ATG4B, MLC1, NEDD4L, SYNM, FAM215A, LDOC1, KIF4A, CFAP45, QPCT, SLC39A6, BAMBI, SULT4A1, LETMD1, PTPN23, SIN3A, GLCE, SETBP1, FBXO8, FGF21, MYCBP, MYOF, MLH3, CACYBP,
SIGLEC9, HTRA2, CPS1-IT1, BLNK, UBIAD1, OSGIN1, CERS2, GEMIN4, ASAP1, DESI2, ATL1, APH1A, CPA4, NT5C3A, TLR8, DDX41, REV1, CXXC5, HDAC7, MPC1, CMPK1, ADA2, SHC3, PTOV1, FXYD5,
RIPK4, EPB41L4A-DT, UGT1A6, PAF1, PGPEP1, ALKBH5, KIF26B, PRPF38B, LGR4, HES6, BATF3, SMPD3, HIF1AN, WDR11, HDAC8, C1GALT1, EMSY, CTNNBIP1, RALGAPB, SLURP1, RHOJ, RAB22A, NDRG3, CRACD, ZNF398,
PREX1, TRMT9B, KLHL1, MAGEE1, NCOA5, GRHL3, NGB, CTDSP1, RPRD1B, OPRPN, ACE2, SCPEP1, PBOV1, CENPK, ADGRL4, NOD2, TNS3, CREB3L2, PCDH20, FTO, ELOVL6, MAPKAP1, BHLHE41, HMBOX1, NLRX1,
MMRN2, LPCAT1, ZC3H12A, MUS81, CLPTM1L, TRIM11, SACK1D, SHARPIN, PITPNM3, CDCA3, NUF2, PARP9, JAM3, MARVELD1, CCDC8, ARB2A, RPAIN, MIEN1, CARD11, DOT1L, SPINK7, ACCS, PPP1R9B, MYO18B, MFSD2A,
PWWP3A, NKD2, CCNB3, CABLES1, CRB3, MYOCD, FNIP1, CMTM7, FMNL2, FBXO32, CGAS, SPPL3, OVCA2, CPT1C, PPARGC1B, VPS37A, RSS, E2F7, GSC, APCDD1, PRUNE2, FSIP1, BHLHA15, PTCRA, CADM4,
FOLH1B, MARCHF8, TINCR, ASPM, IL4I1, RSPO1, RNF180, TMED10P1, ZAR1, TFAP2E, TMPRSS11A, CPP, LINC01116, LINC-PINT, IL31, CENPW, KMT5A, NANOGP8, LOC390714, MIRLET7E, MIR190A, MIR9-3, EIF2AK4, MIR151A, MIR345,
MIR384, MIR31HG, MIR18B, MIR508, MIR484, SFTPA1, MIR545, MIR582, MIR585, MIR589, MIR596, MIR612, MIR629, MIR645, MIR650, TSPY3, TDRG1, MIR766, MIR770, HPP1, MIR942, MIR760, MIR939, SYCE1L, TMC6,
MFT2, TSPY10, H3C9P, ALL1, THORLNC, LINC00968, RAB4B-EGLN2, BED, APOBEC3A_B, BLACAT1, CASC9, CERNA3, LOC105379528, WSPAR, RN7SL263P, LOC108004545, H3P17, AAVS1, ABL2, ACO1, ACTG2, ADH1C, PARP4, GRK3, TLE5,
AHSG, ALDH3A1, ALPG, SLC25A5, APBA1, APCS, APLP2, AQP8, ARAF, RND3, ARSF, BAK1, BCL2L2, BCS1L, BLMH, CA1, CACNA1D, CANX, CAST, CD5L, CDK11B, CDH3, CTSC, FOXN3, CLCA1,
TPP1, CCR1, CCR3, COL4A1, CP, CPT2, CRABP1, CRIP1, CSHL1, CSNK2A1, CTH, CTSG, CYB5A, CYP2A13, CYP26A1, CYP27A1, DGKA, DBH, DEFB4A, DLX2, DMPK, DYNC1H1, DNTT, DRD5, DSP,
DVL1, DVL2, EBF1, LPAR1, EEF1A1, MEGF8, EPHA8, NR2F6, ESRRG, EVI2A, FAAH, FABP1, ACSL4, FCGR2A, FCGRT, FECH, FER, FGF10, FLNC, FMOD, FZD2, GAGE1, GAD2, GALNT2, GAP43,
GC, GCGR, KAT2A, OPN1MW, GDF1, MSTN, GIP, GCLM, GLUD1, XCR1, GPR39, GRIN2A, GRM4, GZMA, HADHA, HADHB, HARS1, HCCS, HCK, HGD, HIVEP1, HMGCR, HMGCS2, HOXA3, HOXB5,
HSD3B1, HSD17B1, NDST1, ID3, CFI, IFNAR2, IFNGR1, IL1R1, ILF2, IREB2, ISL1, ITGA2B, ANOS1, KRT1, KRT15, LAMA2, LAMC1, LAMP2, LDHC, LECT2, LIMS1, LMX1A, LRP5, LTBP2, LTBP3,
SMAD5, MAGEA6, MAGEA12, MAOA, MCM4, MEF2A, MEST, MMP16, MPST, MTNR1A, MTRR, MTX1, MUC7, MYF5, MYH2, MYH9, MYLK, MYO10, NAP1L1, NDN, NELL2, NEUROG1, NFATC3, NKX2-2, NMB,
CNOT3, SLC11A2, NUP88, OGDH, OTC, OTX1, P2RX3, P2RX4, PAFAH1B1, PAH, PAK2, PCBP2, PCK1, PDGFRL, ENPP1, PGC, PGD, PIK3C2B, PLAGL2, PLCB3, SERPINF2, FXYD3, PLRG1, PON2, POR,
POU4F2, PPP2R2C, PPP4C, PRB1, PRSS1, PSMA7, PSPH, PTGER2, PTGER3, PTPN4, PTPRM, NECTIN1, RAB5A, RALA, RAP1B, RBBP4, RDX, RFX1, RGS2, RING1, RIT1, RPA1, RPS6KB2, RPS7, RPS15A,
RPS27A, RSU1, RXRG, S100A12, SCN1A, CXCL6, SELPLG, SEMG1, SELENOP, SGCG, ST3GAL1, STIL, SLC2A2, SLC2A5, SLC5A2, SLC12A2, SMARCD1, SOD3, SOX15, SRPK2, ST2, STK3, STK4, ABCC8, TBP,
CRIPTO3, TMBIM6, TFCP2, TFDP1, TGM1, TLE4, TLN1, TMPO, TUFT1, UBB, UBE2B, UBE2D1, UGT2B17, UNG, USF1, USF2, VLDLR, LAT2, WNT7B, XPC, ZIC2, TRIM25, ZBTB17, ZMYM2, PTP4A1,
RAB7A, NELFE, PLA2G7, GHS, MFAP5, USP5, YEATS4, GPR68, ST8SIA2, CHAF1B, LZTR1, USP11, RAD54L, SMARCA5, IRS4, ENC1, CST7, PIAS1, KMO, PSMG1, AOC3, EIF3B, EIF3D, MBTPS1, RIPK2,
HCAR3, ALDH1A2, CDC123, P4HA2, DOK2, PIAS2, UNC119, SMC3, P2RX6, CCNB2, PCSK7, SLC16A7, XPR1, S1PR2, SOCS6, TRIP10, CER1, FHL5, CHST3, RPH3AL, BABAM2, WTAP, NFE2L3, GNA14, ARHGEF10,
GREB1, BCLAF1, MAML1, IST1, ZBTB24, FARP2, TOX4, DGCR2, HDAC5, PDCD6IP, FRAT1, PARP2, RANBP9, UBA2, ACTR2, CEBPZ, LPAR6, CALCRL, DNAJA2, CCNO, NOD1, CPQ, BASP1, RBM14, FAM3C,
MAD2L2, CLEC10A, ZBTB18, HYOU1, MXD4, ARID3B, CCR9, SPIN1, EHD1, STARD3, CBX1, COPS6, SLC27A3, TOPBP1, ADAMTS8, CIT, EMILIN1, FAF1, DMC1, WDHD1, GALNT6, TP53TG1, DCTN3, TREX1, ACOT7,
CRIPTOP6, NT5C2, USP33, PDZD2, SPART, PLXND1, PHF8, SEPTIN6, STAB1, ACSBG1, SIRT5, CBX5, SCRIB, DDAH1, CCNDBP1, KLHDC2, CORO1C, SMPX, SGK3, RASGRP3, RAD54B, ASF1A, TMEM158, SYF2, IBTK,
DNM3, SERBP1, FBXO4, HSPB8, LHX6, USP21, SLC39A1, BMP10, MAT2B, TRIB2, GIT1, KLF15, UBE2T, ANKRD11, GRHL1, CNOT7, SNX10, HILPDA, LINC00312, PKN3, SLC40A1, SOX8, POLR1H, TAS2R13, SOST,
IRAK4, CHCHD2, SDF4, PLEKHO1, PHF20, MZB1, KCNK9, SLC25A37, CRLF3, NOL7, PRRX2, VTA1, LARP7, PIAS4, RASD1, ZFR, ARID4B, KDM3B, BCL11A, TPCN1, FGFRL1, DCUN1D1, TREM1, UGT1A7, LZTFL1,
INO80, PDP1, FEV, LY6K, BNC2, SAMD9, TENT5C, ANKHD1, AKIRIN2, SHQ1, RCBTB1, TRIM62, MOB1A, STEAP3, ASXL2, CAMK2N1, SAGE1, ITLN1, OTUB1, NBPF1, HHAT, AGK, CMAS, RCC2, LTB4R2,
POLE4, BDH2, DUSP22, CYSLTR2, RTN4, PAK5, SMURF1, PELI1, CBX8, MTA3, ARRDC3, STIM2, FANCM, SCUBE2, OVOL2, HRH4, SENP2, SLC5A7, PROK2, BCORL1, SRR, TNN, FKBPL, LHPP, XYLT2,
ERAP2, RAB17, MMP28, RIOX1, E2F8, KDM8, DENND2D, WDR26, CXXC4, WNT10A, TNKS2, TSGA10, LIMD2, SLC38A1, FIP1L1, CDT1, NUAK2, TCF7L1, RIOK1, IMMP2L, EMILIN2, NLRC5, AKT1S1, SYVN1, MAP3K21,
GLIS2, CBX2, MASTL, TNS4, NUDCD1, SACK1A, RERG, ABCC11, DNAJC14, NKD1, SCIN, TSLP, BMF, ANKRD30A, NAPRT, SLC52A3, PIK3IP1, SACK1F, DBA2, LMTK3, ESCO1, ALPK2, THEM4, DCD, MUCL1,
C10orf90, LRIG3, PIGU, OSR1, TRIM71, EMB, CCDC26, UPRT, FOXR2, ZBTB46, BRI3BP, ROMO1, CACUL1, CMTM4, SPC24, GPBAR1, CCDC80, IRX2, AGR3, PEBP4, RASEF, DEUP1, STOML3, CITED4, PDIA3P1,
MLKL, ALKBH3, THSD7A, COPD, MAGEA2B, RASSF3, MIR7-3HG, HOXA-AS2, SCAI, CLEC4D, RAB7B, NANOS2, RSPO2, ACTBL2, SLC35B2, IRF2BP2, SNHG5, USP17L9P, MIR99B, BLID, POTEKP, MIR323A, MIR492, MIR500A, MIR501,
POTEM, MNX1-AS1, NCF1, H3P38, MIR487B, HNRNPA1P10, MIR449B, MIR567, MIR577, MIR597, MIR599, MIR603, MIR616, MIR634, MIR646, MIR647, USP17L24, USP17L25, USP17L26, USP17L27, USP17L28, USP17L29, USP17L30, OPN1MW2, RUMY1,
MIR769, MIR765, SNHG8, MIR147B, MIR877, MIR374B, MIR365A, MIR1225, TMEM238L, DEFB4B, MIR1296, MIR1294, MIR1204, MIR1291, MIR1179, MIR1236, MIR718, H3P41, LINC01133, MAGI2-AS3, LINC01234, DSCAM-AS1, SOX21-AS1, FOXD3-AS1, OPN1MW3,
TRPM2-AS, LNCNEF, HAGLROS, LINC02210-CRHR1, H19-ICR, SIRT1-AS, LINP1, H3P42, A2M, ACADL, ACY1, ADCY8, ADCYAP1R1, ADORA2B, ADRB1, ADRB3, AEBP1, AFM, AGL, AGRP, ALDH1B1, ALDOA, AMBP, ERGIC1, AMD1P2,
SLC25A4, ANXA11, ANXA13, AOX1, AIRE, ARG2, ART1, ASL, ASMT, ATP12A, ATP4A, ALDH7A1, ATP5F1B, ATP7A, BCKDHB, BHMT, BIK, BMP1, BMX, BTC, C3, GAS8-AS1, CA3, CA8, CAPN6,
CBFB, SERPINA6, CD3E, CD5, TNFSF8, SCARB1, CDC5L, SEPTIN7, CDH12, CDH15, CD52, CENPA, CNGB1, CNR2, CNTF, COL4A5, COL6A3, COL15A1, CPM, CRHR2, CRIP2, CRYBB2, CS, CSF2RA, CSH1,
CSH2, CSN2, CST5, CTSH, CYC1, CYP4A11, CYP21A2, DBN1, DCTD, DDB1, DDT, DDX6, DDX10, DHODH, DHPS, DIO1, DLG2, DNAH8, DNM2, DOCK1, DPYSL2, DPYSL3, DSC1, SLC26A2, DTYMK,
DUSP9, DVL3, E2F6, EDN3, EEF2, EFNA2, ELF4, ELK4, EMX2, ENDOG, EPS15, ESRRB, F2RL2, F13A1, FANCA, FANCC, ACSL1, FCAR, FDFT1, FGR, FKBP1A, FOXD1, FOXS1, FRA6E, FTH1P3,
FUT7, GAGE4, GAGE5, GBA1, GFER, GHRHR, GLRX, GNB1, GOLGA4, GPR4, GRK6, MKNK2, GRIA4, GSTA1, GSTM2, GTF2H3, H2AZ1, HAL, HBB, HCRT, HFE, HLF, MR1, ONECUT1, RBMXP1,
HNRNPL, TLX2, HOXB3, HOXB8, HOXC9, HOXC10, HOXD3, HRH1, HRC, IGKC, IL1RAP, IL10RA, IMPA1, ITGA1, KLRB1, KLRD1, KRT6A, KRT13, AFF3, LALBA, LAMA3, LBP, LETM1, LIG1, LMNB1,
LMO7, LRP6, LSS, LTBP1, LY6E, LY75, CAPRIN1, MAPT, MATN3, MBD1, MCM6, MDH1, MGAT5, MGST1, MAP3K10, TRPM1, MT-ND3, PPP1R12A, HNRNPM, NDUFAB1, NFIL3, NIT1, NMBR, NME4, NPPA,
NPTX1, NPTX2, NRCAM, NRDC, NRF1, NRTN, OGN, OPRK1, CLDN11, OVGP1, P2RX1, CNTN3, PCDH9, PCK2, PCNT, CDK16, PDE4B, PDK2, ENPP3, PDZK1, PENK, PF4V1, PFKM, SERPINB9, PIGF,
PIK3C3, PKP1, PKP2, PLS3, PMCH, PNMT, PON3, POU3F2, PPP1R3A, PPP1R7, PPP2R5C, PPP5C, PRCC, MAPK6, MAP2K5, PSPN, PROP1, PSAP, PSD, PSEN1, PSG1, PSMA1, PSMB4, PTMAP4, PTPRB,
RAD23B, RAP1GDS1, RARS1, RFC1, RGS3, RNASE2, RNF5, RNF6, RNPEP, SNORA73A, ROBO2, RORA, RPL29, RPS19, RTKN, S100A3, SAA2, SALL1, MAPK12, SARS1, CCL1, CCL14, SFTPB, SFTPD, SGCB,
SH3BP2, ITSN1, SI, ST3GAL4, SLC7A4, SLC8A1, SLC25A1, SLIT3, SNCB, SOX3, SOX12, SPRR2A, SQLE, SREBF2, SSR1, SSR2, SSRP1, AURKC, TAF1, TBL1X, TCEA1, ELOC, ELOA, TCN1, TRA,
NR2F1, NR2F2, TJP1, CLEC3B, TNFAIP1, TNNT1, TPM2, TPSAB1, TRG-GCC3-1, TRH, TRIO, TRPC6, TYROBP, UBE2V1, UBE3A, UPK1B, UCK2, UROD, VAV2, VGF, VIL1, VIPR2, BEST1, WNT6, WT2,
XBP1P1, TRIM26, IL1R2, BRD3, SHOC2, CUL5, TAF15, AKAP1, ELL, KDM5C, H3-4, TRRAP, FZD1, FZD6, PIP4K2B, LTBP4, STK24, DOC2A, SORBS2, GEMIN2, PPFIA1, ELP1, HAT1, CBX4, MADD,
PLPP3, EIF3H, EIF3I, MARCO, RNMT, RGS11, SGPL1, KYNU, TRPA1, CLIC3, MAP3K6, ANGPTL1, SART1, AIFM1, CCNE2, ARHGEF1, DYRK1B, SLC28A1, SCAF11, LARGE1, CRLF1, GCNT3, STK17A, COPB2, RPL23,
RECQL5, CYP7B1, ITM2B, EIF2AK3, KIF23, TBX4, SLC4A7, ADAMTS2, PMPCB, GOSR1, BAG4, RAB3D, NR1D1, RBM39, CTR9, DEPDC5, ULK2, RAPGEF5, DNAJC6, TRIM14, GINS1, TRIM66, RHOBTB1, MRC2, HELZ,
MAFB, HS3ST2, USP15, USP3, REC8, PTBP3, SH2B3, GNE, TROAP, PARP3, SMC4, ABI2, ATP6AP2, RBM6, ALYREF, CNKSR1, IRX5, RAMP2, STAG1, APBB3, CRISP3, CNPY2, WARS2, HMGB1P5, MYL9,
ST3GAL6, SPON2, HAX1, CREB3, DDX17, NEBL, ARFGEF1, TACC2, COLEC10, ERN2, P3H4, RBCK1, CELF2, SLC12A7, MAP3K2, GIPC1, NEK6, FRS3, NEU3, HCST, C1QL1, CPSF4, MTMR11, BLCAP, TOMM34,
METAP2, ADRM1, NUS1P3, TPPP, KRR1, STRAP, MAP4K1, PKP3, FZD10, IRAK3, GALNT5, HPS5, POU6F2, PARK7, NID2, RRAS2, CLCA4, NTNG1, KIN, P2RX2, NINL, RIMS1, STK38L, PALLD, TNIK,
SETD1B, TRIM35, ZNF423, CUL9, RRS1, SIK2, PDS5A, ANKRD12, ZC3H7B, TUT4, VPS39, NCSTN, TPSD1, SLC44A1, PES1, POFUT1, KAT6B, WBP2, CD2AP, PHLDA3, HSPBP1, PPP1R15A, GABARAPL1, IL17RA, TFIP11,
PANX1, CIZ1, POU2F3, PRKD2, ABI3BP, TRIM58, ZNF521, RWDD3, PNKD, KANK2, EGFL6, CHMP2B, CNTNAP2, GPSM1, HERC4, PHF19, FBXW2, PTTG3P, NKX2-8, SEZ6L2, AGO1, AATF, RNU1-1, DNAJC2, TCL6,
DNAI1, TSPAN13, LYPD3, MTBP, PALD1, LSM1, RBMX, UBE2S, TRAC, REM1, MAGEH1, ASAP1-IT1, PARVB, PSMC3IP, PADI1, NRBP1, UBQLN1, TBX21, TLX3, VSX1, KLK12, CRNN, SYCP3, DERL2, POLR1D,
ABHD5, SLC45A2, HERC5, IPO11, GP6, ABI3, SPMAP2, KLRF1, TRPV2, YTHDF2, LIMA1, GTSE1, ACKR4, AZIN1, LSR, METTL13, KLF13, STK26, GALNT7, DUOX1, PPIL3, POLE3, TREM2, XRN1, SMOX,
RBM47, DDX4, UGT1A4, BTG4, RNF111, NDE1, ERCC6L, BCAS3, TEX10, FOCAD, YTHDF1, SARS2, PHIP, WRAP53, ELP3, MSTO1, MAP1S, NAT10, YY1AP1, ADI1, TMEM100, PHF10, HJURP, TMEM176A, MCM10,
TNFRSF19, GPRC5D, DDX43, KLK15, CDKN2AIP, URGCP, FOXJ2, CPAP, WWC3, BRK1, GSDMB, ZNF395, DEFB103B, APOM, CFC1, NSMCE3, BCCIP, ZC3HAV1, COXFA4L2, DHX33, PARP6, CCNL1, PCNP, CD177, RHBDD2,
TENM2, PPM1H, ELAPOR1, WDR48, FNIP2, EP400, ZBTB4, GBA3, POLD4, SCAF1, PRM3, TRPV4, ZNF350, RXFP1, SAV1, APOBEC3G, CPAT1, ELAC2, ALX4, RINT1, FKBP10, CLSPN, PBLD, CARD9, STRA6,
ARHGEF28, FBRS, NXN, NUCKS1, YTHDC2, USP46, INTS3, ZFTA, RHPN1-AS1, CUEDC2, FA2H, ADIPOR2, GALNT14, ARHGAP10, RTL10, STEAP4, SLC25A22, SNIP1, GSDMD, AGMAT, ZNF671, ADM2, WDR76, ATAT1, ELOVL7,
ESRP2, MINDY3, NRSN2, MYCT1, EPC1, COASY, ZNF436, DUSP16, ZBP1, OR51E2, HM13, SGPP1, TXNDC5, PDRG1, VMP1, RAB1B, QTRT1, FERMT3, ATG10, ANGPTL6, RASSF4, HORMAD1, RNASEH2C, CIAO2A, MAF1,
RHBDD1, SRRM4, AFAP1L2, TRIM63, HINT2, BEX2, IL17RC, PHF5A, UBASH3B, GFM1, ABCC10, FMNL3, DERL3, WDR20, MTG1, STRADA, UBE2Q2, PRDM6, ARHGAP18, FTMT, SAT2, TMEM106A, TMEM54, LACTB, MAL2,
MIR155HG, STK11IP, MYSM1, VASN, KCTD12, WDFY2, FOXP4, NUS1, AGAP2, GRDX, TMEM45B, TMEM132D, PAQR4, UHMK1, TSACC, CIMIP1, CMPK2, ACVR1C, TMEM207, OCIAD2, CPEB2, TAAR1, S100A16, OR51E1, OR2AG1,
IL34, CCBE1, ZNF582, ZNF569, C1orf52, SRARP, RNF187, COMMD7, TTL, SGO1, RNF38, CMTM8, SHISA3, SPINK13, CREBRF, CLEC12A, SPRED1, C16orf82, TMPRSS6, UBXN2A, RNF168, IDO2, CLEC4C, SYNPO2, RHOV,
IMMP1L, TET3, MUC20, UNC5B, DLEU7, JMJD1C, SEMA3D, MAPK15, STXBP4, CERS6, BCL9L, EWSAT1, HCCAT5, FBXL19-AS1, NEK8, KLK9, LINC00319, TUSC1, LIN9, RAB37, FFAR4, APRG1, TSPAN33, EZHIP, GOLGA6A,
AMIGO2, DND1, MIA3, C12orf75, SERPINA13P, HRNR, USP27X, SMIM10L2A, DICER1-AS1, MBNL1-AS1, CRIP3, GASAL1, SPINK6, MIR101-1, MIR101-2, MIR124-1, MIR128-2, MIR147A, MIR196A1, MIR24-1, MIR24-2, MIR26A1, MIR9-1, DEFB103A, MAP1LC3C,
MIR302C, MIR346, TARP, SUMO1P3, DUXAP10, CT45A1, JPX, MIR432, MIR520B, MIR520C, MIR520G, MIR499A, MIR507, HAS2-AS1, LINC00589, MIR487A, MT1IP, SMIM10L2B, RUMY2, MIR544A, MIR551A, MIR552, MIR570, MIR575, MIR588,
MIR591, MIR601, MIR610, MIR618, MIR623, MIR628, MIR637, MIG7, MIR661, HULC, MIR767, TSL, TEC, ZGLP1, MIR888, MIR889, EGOT, C20orf181, AGAP2-AS1, MIR1224, IH, MIR1284, MIR1307, MIR1207, MIR1827,
MIR1180, MIR1908, MIR663B, MIR761, MIR449C, MIR4319, MIR3127, MIR4262, MTRNR2L12, MIR3651, GAS5-AS1, MIR210HG, CBR3-AS1, PCAT6, ADAMTS9-AS2, LINC00707, RBM14-RBM4, P2RX5-TAX1BP3, ERVK-2, MIR4500, ERVK-12, ERVK-22, DNM3OS, HIF1A-AS2, MIR5100,
PINK1-AS, ERVK-11, BANCR, EPIST, IATPR, PCAT29, SNHG14, NKILA, H3P11, H3P5, ABAT, ABCA2, ABCA3, ABR, ACACB, ACADM, ACADS, ACOX1, ACTL6A, ACTN1, ADARB2, ADD3, ADH5, ADK, ADORA2A,
ADPRH, AP1B1, AGA, AGXT, CRYBG1, ALPL, AMELY, AMPD1, AMPD3, AMPH, SLC25A6, APOC2, TRIM23, ARF1, ARHGAP5, PHOX2A, ASPA, SERPINC1, ATHS, ATP2B2, ATP5F1A, ATP5MC2, KIF1A, AVPR1B, BBS1,
BCL7A, OPN1SW, BDKRB1, BLK, BLVRB, BMP5, BMP8B, BMPR1B, BNIP3L, BOK, BPI, ZFP36L1, SERPING1, C1QA, C2, CACNA1C, CALB1, CALU, CAMK2A, CAPN3, CASP10, CAV3, CCNH, CCNT1, FLVCR2,
CD1C, CD2, CD8B, SCARB2, CD37, CD48, CD53, CDC27, CDC34, CDH16, CDR1, CDSN, CEL, CEACAM8, CEACAM4, RCC1, CHD2, CHI3L2, CHM, CKB, CLTA, CCR8, ACKR2, CNC2, CNN1,
CNN2, CNTFR, COL3A1, COL5A1, COL9A3, COL10A1, COPA, CORT, COX5B, CPB1, CPB2, CPD, CPN1, CPN2, CPS1, CRHBP, CRYGC, CSN3, CSNK1A1, CSRP1, CSTB, CSTP1, CTNNA2, CTRL, CTSZ,
CYP2D7, CYP51A1, DAB1, DGKG, DCR, DDX11, DHX15, CFD, CYB5R3, DIAPH1, DIAPH2, DLG4, DLX3, DLX6, DNAH5, DYNC1I1, DPAGT1, ECHS1, S1PR3, EEC1, EFNA3, EFNB1, CELSR3, EGR3, EIF4B,
ELAVL3, ENSA, STOM, ERV3-1, ETV2, EVX1, EYA3, EZH1, F12, FAH, FANCG, FGD1, FGF12, FGL1, FOXD2, FMR1, FRA2C, FUCA1, SLC37A4, GABRA5, GALC, B4GALNT1, GART, DRC4, GBA1LP,
GBX2, GCH1, GCK, GCNT2, GCY, GDF9, GDI2, GFRA2, B4GALT1, GIPR, GJA3, GJA4, GLA, GLUD2, GMDS, GNAT1, GNG7, GNRH2, GNS, GPD1, GPD2, CCR10, GPR17, LPAR4, FFAR2,
GPS2, GRB10, GRIK2, GRIK3, GRM5, GSK3A, GSR, GSTA4, GTF2B, GUCA2B, GYPA, GUCY2D, H1-0, HAGH, HAS1, HDLBP, HHEX, ZBTB48, MNX1, HLA-DPA1, HLA-DPB1, HLX, HMGN1, HMGCL, HNMT,
HNRNPD, HNRNPH1, HOXA2, HOXA4, HOXB1, HOXB2, HOXD@, HOXD9, HOXD11, ERAS, HSD11B1, HSD17B3, DNAJA1, HSP90AA2P, FOXN2, HTR1A, HTR2C, ICAM3, ID2, IDS, IFNA4, IGHA1, IGL, IHH, IK,
IL5RA, IL9R, IL10RB, IL12B, IL12RB2, INHBA, INPP5A, INSL3, ITGB5, ITIH4, ITPKB, ITPR1, ITPR3, JUP, KCNA3, KCNA5, KHK, KLRC2, KPNB1, KRT81, LAMB1, LAMB3, LCN1, LHX1, LIPA,
FADS1, LLGL2, LSP1, CD180, LYL1, M6PR, MAFD2, MAFG, MAG, MAP1B, MAP4, MARK1, MATK, MC4R, ADAM11, MDH2, MEF2C, MEIS2, MEOX2, MEP1A, MGAT1, MGAT3, MID1, MLF1, MPI,
MPP3, MYO1B, MT-CO3, MTCP1, MYBPC3, MYBPH, MYO1A, MYO1E, MYO5A, NAIP, NUBP1, NDUFS8, DRG1, NEFH, NEU2, NEUROD2, NFIA, NFE2, NFYA, NINJ1, NKTR, NODAL, NONO, NOVA2, NPAT,
NPR1, NPR2, NPR3, NPY5R, OAS3, TBC1D25, OPA1, OPRL1, P4HA1, PAX9, PCBD1, CHMP1A, PCSK1, PCSK2, PDE4D, PDHA1, PFDN5, SERPINA4, PIN4, PIP4K2A, PKD3, PLA2G5, PLCB2, PLCB4, PLP1,
PLSCR1, POLG, POU3F3, PPIB, PPID, PPL, PPP1CA, PPP1R8, PPP1R10, PPP2CB, PPP2R5E, PPP3CB, PRIM1, PRKACB, PRKCE, PRKCH, MAPK4, MAPK11, MAP2K3, MAP2K6, WNK3, PRSS2, PSG7, PSMB5, PTGDR,
PTGFRN, PVALB, RAB2A, RAB3A, RAB6A, RAC2, RALGDS, RASGRF2, ARID4A, RBBP5, RBP4, RCN2, RFC3, RFX5, RGS7, RGS12, RLN2, RMD1, RMRP, RNU1-4, RNY4, RPA2, RPL13, RPL19, RPL34,
RPL39, RPL41, RPLP0, RTN1, RYR2, S100A11, S100A13, ACSM3, MSMO1, SCN10A, CCL16, CCL24, CCL25, SDC4, SEC14L1, SFTPC, SHB, SHC1, SIX3, SKIL, SLC1A3, SLC3A1, SLC4A2, SMTN, SLC5A4,
SLC6A4, SLC6A6, SLC6A12, SLC8A2, SMARCC1, SIGLEC1, SNX1, SP100, SPAG4, SPIB, SPR, SPRR1B, SPTAN1, SPTBN1, SRD5A1, SRM, SSX4, STXBP3, VAMP2, TBXT, TACC1, TARBP2P1, TBCC, SERPINA7, TBXA2R,
ZNF354A, TCOF1, TCP1, TRB, TRD, TDG, TFAP4, LEFTY2, TGIF1, THPO, THRSP, TLE3, TMOD1, TNFAIP2, TNFAIP6, TNNC1, TNNI3, TNXB, TPBG, TPD52L2, TPM4, TPP2, TPR, TPTE, TRIP6,
TRP-AGG2-5, TSHB, TST, GFUS, TTPA, UBA7, UBE2E1, UBE2L3, SLC35A2, UGDH, UGP2, UPK2, UQCRH, VSNL1, EIF4H, CLIP2, XPNPEP2, YWHAH, ZNF32, ZKSCAN1, ZNF132, ZNF146, ZNF185, ZNF189, ZNF224,
LRP8, EVI5, DAP3, MOGS, MANF, BAG6, SEM1, MLLT10, CUBN, AD5, SSPN, FXR1, SLC14A2, MKKS, GATD3, DVL1P1, ESS2, SYN3, KDM5D, EPX, COLQ, FZD8, H3C1, H3C4, H3C3,
H3C6, H3C11, H3C8, H3C12, H3C10, H3C2, HYAL3, SLC25A11, UTF1, NCK2, DYRK3, ATRN, RAE1, MAP4K3, PPFIBP2, SLC43A1, PARG, MMP23B, MMP23A, GAS7, DGKZ, BARX2, PIR, MKNK1, STK16,
NOP14, PLA2G4C, CDK13, SKAP1, ABCB11, EIF3C, GALNT4, CDC23, B4GALT3, NOL4, CTNNAL1, ADAM19, GPAA1, CRADD, SNAP23, CD84, TMEM11, TAX1BP1, EIF2B5, MTMR2, ENDOU, H3C7, WASL, RPS6KA4, CDKL2,
MPZL1, RHBDL1, BAZ1B, RPL14, SLC13A2, CLDN12, TBX18, USP2, FCGR2C, KRT75, CNOT9, COX7A2L, MAP3K13, OSMR, DEDD, MYO18A, LRAT, DLGAP1, RAB11B, DLG5, RPS6KA5, NUMBL, BCL7B, MMP20, TRIP4,
CNOT8, GLP2R, TAOK2, LHX2, ZFYVE9, ARHGAP29, FADS2, MED27, ITM2A, EIF4E2, ONECUT2, MAGED1, ADAMTS4, GAL3ST1, MPDU1, BAG5, APBA3, CCL4L2, MINPP1, H6PD, GTF2IRD1, CREB5, MAD2L1BP, PDIA4, ABCG1,
MICAL2, SOCS5, PDE4DIP, SDC3, UBE3C, ST18, CEP104, DOCK4, SETD1A, SLK, SNPH, RNF144A, CKAP5, RNF40, CUL7, FAM30A, MAGI2, PJA2, SV2A, RBM8A, WDR1, SLC23A2, FGFBP1, RCE1, MAMLD1,
SAE1, ABCC5, IL18BP, ACTR3, ARPC2, PDIA6, OPTN, FAM13A, G3BP1, ADGRG2, PLXNC1, RASA4, WASF2, SLC25A13, TXNDC9, TSHZ1, ALG3, ANGPTL7, KLRG1, GPA33, NBR2, RIDA, GLYAT, FSTL3, RTN3,
TNIP1, B3GNT3, TLR6, NPM3, ANAPC10, MYCNOS, PGRMC2, LYPLA1, EMG1, IFI30, LRRN2, TIMM44, HMGN4, SEC23A, CAP2, STK25, P3H3, GLRX3, LAMTOR5, AGPAT2, SPTLC1, AKAP3, SLU7, DPYSL4, CCT4,
IFITM2, PRPF8, ST6GALNAC2, IVNS1ABP, RASL10A, YKT6, CCT8, CORIN, ENTREP3, YME1L1, TRAF3IP2, NCKAP1, CYSLTR1, FTCD, TUBGCP2, ADAM28, HCP5, USP19, MRPS30, RAB10, MMP24, MORF4, PRSS21, TMED2, MLLT11,
MAPRE2, SLC38A3, SF3B2, SLC27A4, LIAS, UPK1A, OGFR, DEPP1, DIDO1, CEP43, KIF3A, ZWINT, POPDC1, NUDT5, ADAMTS6, PRAF2, USP18, CD300A, ACKR5, PDAP1, U2AF2, COPZ1, ZNF652, CPEB3, ANKRD26,
FNDC3A, SLITRK3, FASTKD2, MORC2, DIS3, CARD8, FAN1, RAB18, RPIA, ELL2, PTGR1, AKR7A3, MAST1, SPEN, FAIM2, PDS5B, SWAP70, RRP1B, PPRC1, CLASP2, PHLDB1, CYFIP1, PLEKHM2, SYNE2, ADGRL2,
MGA, ICOSLG, TRIM2, ZNF629, UFL1, MLYCD, TARDBP, ABCA5, CBX6, SEC11A, ISCU, ANP32CP, CABIN1, ZNF281, CLCF1, NNT, MMD, ATP6V0A2, PDSS1, MKRN1, IFIT5, EML2, SHC2, SUN2, GCA,
TTLL1, NIPBL, DCAF13, KRT23, PCDHGA12, ATRNL1, APPL1, ARHGEF26, ZBTB20, INTS1, FBXO22, RGS17, MYEOV, CKAP2, SMR3A, CHORDC1, BEX3, ZBTB32, SDCBP2, HSPB7, SNX5, INTU, NAAA, IL17C, ERLEC1,
SRPX2, PDLIM3, PRPF19, STK39, APOBEC3C, POLM, SLCO4A1, TRBC1, TRAV29DV5, TRAJ60, MACROD1, PHPT1, LINC00339, DNAJC15, TMOD4, CYP2S1, GPSM2, CCDC106, GPR132, DNMT3L, A1CF, RHOD, KCNIP3, SOCS7, TAX1BP3,
SMARCAL1, G0S2, CD207, DUOX2, NTM, ST8SIA3, PRLH, PLEKHA8P1, MLXIPL, PHF20L1, INSIG2, CRBN, TFDP3, UBAP1, NRN1, ARMCX1, CRNKL1, PLA1A, ANGPT4, WNT16, PPME1, POLK, SNX9, SUCO, RHCG,
TRIAP1, UFC1, MTFP1, SCLY, RAB14, CYRIB, SRRT, DHRS7, RTRAF, MRPS23, HECA, EMCN, ZNF44, CAB39, MSRB1, LUC7L3, INPP5K, SIX4, GPR87, H2BC12L, CYTL1, PRR13, PLEKHA5, PIMREG, PCDH18,
DDX56, CRLS1, SLC35F2, MPHOSPH8, IL17RD, CDHR2, ST7L, NSD3, CMTM6, BPNT2, SOHLH2, RNF125, TIPIN, GID8, RMND1, HEATR3, TMEM45A, FEZF2, AGGF1, ARHGAP17, HEATR1, CDCA8, PNPO, PRMT6, RPRD1A,
ATAD3A, DNAI7, PSPC1, BRF2, HEMGN, LRRC59, MAML3, CDCA7L, KCNQ1DN, ENOSF1, PLXNA3, THUMPD1, CHD7, KDM4D, VAC14, NDC1, ATF7IP, ENAH, CNDP2, TDP1, IL26, CAND1, ARHGAP15, ASH1L, LMO3,
GPRC5C, NKRF, DMAP1, BAIAP2L1, SLC50A1, PCDHGB6, PCDHB@, STK31, SUSD2, SLC2A9, INPP5E, GPR137, RAD18, FSTL5, UBQLN4, ANKS1B, EXOSC5, PAK6, NIT2, FAM20C, PRDM8, KIF15, SLC17A7, PLAAT1, MAN1C1,
ADGRG6, VANGL2, ARFGEF3, SMAGP, SLC12A5, MAVS, CFAP97, PHRF1, METTL14, IGDCC4, PTBP2, PLEKHB1, NLRC4, SELENOK, TLNRD1, SIGIRR, AFAP1, SLC25A19, TGIF2, ELOVL5, HPSE2, PIEZO2, HEATR6, SH2D4A, CHP2,
ZNF667, PRDM16, CDH23, SAMSN1, SMOC2, PARVG, CRLF2, MAGEF1, MOAP1, ABCG4, SEMA4A, XPO4, MMP25, ZMAT3, ATG3, TPSB2, NDST4, TMPRSS3, PDIA2, MEAF6, FNDC3B, P2RY12, CYP3A43, PORCN, MARCHF7,
NIBAN2, PLEKHG2, MRPL40, RSRC2, PHACTR4, MLVI4, ATG9A, DSCC1, WDR77, CHAC1, GDPD3, IRX3, MMEL1, CORO7, HECTD3, DHX40, CENPU, ZDHHC14, NOL9, AAGAB, SUV39H2, SHCBP1, AGBL2, CBLL1, RABEP2,
MAP9, HDAC11, ATAD5, CCNP, JADE1, SCD5, PHC3, TUBA4B, NAA15, CTC1, RUBCNL, HKDC1, TM2D3, ALPK1, RAB11FIP1, TRIM45, ZKSCAN3, CEP70, CCDC68, ULBP1, SLC19A3, MPIG6B, CMIP, ZFP91, LNPK,
WNT5B, SLC2A10, DIAPH3, TLR10, RNF146, KRTAP1-1, FCRL4, SH3BGRL3, EMC6, TEX101, RAMAC, FAM107B, TRAPPC9, YPEL3, RAB34, MRO, CDCA7, STK40, HDAC10, WDR54, PCBD2, ZIC4, ARID5B, ASCC2, SETD3,
MRI1, GINS4, SARNP, HOOK3, ACRBP, NT5C1A, ZNF469, IL38, PLEKHA8, LINC00467, MIR503HG, TRIM52, SPPL2A, ADO, ATAD1, FYRD1, ATOH8, SLC49A4, SYTL1, SLC45A3, DIXDC1, RPPH1, PNPT1, SIGLEC10, NAV3,
KLHL6, PAPLN, TSR2, UCN2, UNC5A, FAM110B, MCU, PAGE5, JPT2, TRIM47, L3MBTL4, ACY3, CHRDL1, TIMD4, TMEM88, SPECC1, ORAI3, LEMD1, PPP1R14A, PHF21B, CMTM1, MCM3AP-AS1, CARD16, CSMD2, RHPN1,
SMYD4, SLAMF6, C1QTNF4, EPB41L4A-AS1, OMA1, FCRL1, GBP5, ZNF689, ZNF501, SLC26A8, SLC16A10, LINC00161, BORCS5, EXOSC6, MMP21, GSTO2, CPXM2, LRRK2, SP7, ALKBH2, NOXO1, CYB5D2, TMIGD2, LINC00628, IQGAP3,
DRAM2, BHLHE23, DIS3L2, NEU4, CRYBG3, COL6A6, ZFP42, AFAP1L1, ADAT2, NCOA7, PACRG, RAET1E, TRIM50, KLF14, CIBAR1, UNC5D, RALYL, RNF183, DBH-AS1, MAGEC3, GAB3, BPIFA2, TRIM69, NRSN1, HT,
MIB2, XRRA1, LAYN, ST13P4, MIPOL1, SLC38A6, NRG4, DIRAS1, CREB3L4, ICMT-DT, OVAAL, GPAT2, PPP1R1C, DTX3L, DPPA2, FGD5, RUNDC3B, FBXO16, MIR124-1HG, LRATD2, TAMALIN, EML5, ELOA3P, PAQR7, CDC20B

Disease: Neoplasms
UMLS: C0027651
